Organism: Rattus norvegicus
Source: Gene Ontology annotations
Aspect: cellular component
Evidence codes: ISO sequence orthology

Genes annotated directly (1):
- Dapk1 (death associated protein kinase 1): part of, ISO

GO term: DAPK1-calmodulin complex
A serine/threonine protein kinase complex involved in cell survival, apoptosis and autophagic cell death pathways. DAPK1 is activated by the dephosphorylation of a n-terminal serine and calcium-calmodulin binding.
Identifier: GO:1990722
Synonyms: death-associated protein kinase 1 - calmodulin complex
Parent terms: is a serine/threonine protein kinase complex
